Organism: Homo sapiens
Source: miEAA, NPInter mature

microRNAs (18):
hsa-miR-103a-2-5p, hsa-miR-1184, hsa-miR-1262, hsa-miR-130a-3p, hsa-miR-130b-3p, hsa-miR-19a-3p, hsa-miR-19b-1-5p, hsa-miR-298, hsa-miR-301a-3p, hsa-miR-301b-3p, hsa-miR-3156-5p, hsa-miR-3666, hsa-miR-4261, hsa-miR-4295, hsa-miR-454-3p, hsa-miR-491-3p, hsa-miR-526b-3p, hsa-miR-922

microRNA set: C9orf69
